GPI-anchor transamidase complex
Drosophila melanogaster, Gene Ontology annotations

An enzyme complex which in humans and yeast consists of at least five proteins; for example, the complex contains GAA1, GPI8, PIG-S, PIG-U, and PIG-T in human, and Gaa1p, Gab1p, Gpi8p, Gpi16p, and Gpi17p in yeast. Catalyzes the posttranslational attachment of the carboxy-terminus of a precursor protein to a GPI-anchor.

Identifier: GO:0042765
Synonyms: GPIT complex
Parent terms: is a caspase complex; is a membrane protein complex; is a endoplasmic reticulum protein-containing complex; is a transferase complex; part of endoplasmic reticulum membrane
Aspect: cellular component
Evidence codes: IBA biological aspect of ancestor; IDA direct assay; IEA electronic annotation; IPI physical interaction

Genes annotated directly (5):
- GAA1 (Glycosylphosphatidylinositol anchor attachment 1): part of, IDA PMID:33496978; IPI PMID:33496978; IEA; IBA
- PIG-K (Phosphatidylinositol glycan anchor biosynthesis class K): part of, IDA PMID:33496978; IPI PMID:33496978; IEA; IBA
- PIG-T (Phosphatidylinositol glycan anchor biosynthesis class T): part of, IDA PMID:33496978; IPI PMID:33496978; IEA; IBA
- PIG-U (Phosphatidylinositol glycan anchor biosynthesis class U): part of, IDA PMID:33496978; IPI PMID:33496978; IEA; IBA
- PIG-S (Phosphatidylinositol glycan anchor biosynthesis class S): part of, IDA PMID:33496978; IPI PMID:33496978; IEA; IBA
